endocardial cushion to mesenchymal transition
Macaca mulatta, Gene Ontology annotations

A transition where an endocardial cushion cell loses apical/basolateral polarity, severs intercellular adhesive junctions, degrades basement membrane components and becomes a migratory mesenchymal cell.

Identifier: GO:0090500
Parent terms: is a cardiac epithelial to mesenchymal transition
Child terms with annotated genes: endocardial cushion to mesenchymal transition involved in heart valve formation (1)
Aspect: biological process
Evidence codes: IEA electronic annotation

Genes annotated directly (1):
- HAS2 (hyaluronan synthase 2): involved in, IEA

Further genes annotated to more specific terms (1):
EFNA1
